response to anoxia (GO:0034059)
Drosophila melanogaster, FlyEnrichr library GO Biological Process GeneRIF Predicted zscore

Set type: genes predicted for the term from their co-expression with genes already linked to it

Genes (89):
- AMPKalpha (AMP-activated protein kinase alpha subunit)
- AP-2alpha (Adaptor Protein complex 2, alpha subunit)
- Asx (Additional sex combs)
- Atx2 (Ataxin-2)
- Axn (Axin)
- bab2 (bric a brac 2)
- bnl (branchless)
- boss (bride of sevenless)
- bs (blistered)
- Ca-alpha1D (Ca[2+]-channel protein alpha[[1]] subunit D)
- cac (cacophony)
- Calx (Na/Ca-exchange protein)
- cnk (connector enhancer of ksr)
- cno (canoe)
- CycG (Cyclin G)
- Dab (Disabled)
- DCTN1-p150 (Dynactin 1, p150 subunit)
- didum (dilute class unconventional myosin)
- DMAP1 (DNA methyltransferase 1 associated protein 1)
- dnr1 (defense repressor 1)
- dom (domino)
- egl (egalitarian)
- EndoA (Endophilin A)
- Fife (fife)
- flfl (falafel)
- fs(1)h (female sterile (1) homeotic)
- ftz-f1 (ftz transcription factor 1)
- Fur1 (Furin 1)
- GluClalpha (Glutamate-gated chloride channel subunit alpha)
- H (Hairless)
- hep (hemipterous)
- hiw (highwire)
- hppy (happyhour)
- ken (ken and barbie)
- Khc-73 (Kinesin heavy chain 73)
- larp (La related protein)
- Letm1 (Leucine zipper and EF-hand containing transmembrane protein 1)
- LIMK1 (LIM domain kinase 1)
- mask (multiple ankyrin repeats single KH domain)
- milt (milton)
- mld (molting defective)
- mon2 (monensin sensitivity 2)
- Mrtf (Myocardin-related transcription factor)
- na (narrow abdomen)
- NaCP60E (Na channel protein 60E)
- nej (nejire)
- Nmdar1 (NMDA receptor 1)
- nompC (no mechanoreceptor potential C)
- Nopp140 (Nopp140)
- NSD (Nuclear receptor binding SET domain protein)
- Nup214 (Nucleoporin 214kD)
- oc (ocelliless)
- Or49a (Odorant receptor 49a)
- osa (osa)
- oxt (peptide O-xylosyltransferase)
- pasha (partner of drosha)
- Pi4KIIIalpha (Phosphatidylinositol 4-kinase III alpha)
- Piezo (piezo)
- POSH (Plenty of SH3s)
- pps (protein partner of snf)
- psq (pipsqueak)
- pyd (polychaetoid)
- Rap1 (Rap1 GTPase)
- ras (raspberry)
- RhoGAP100F (Rho GTPase activating protein at 100F)
- RhoGEF2 (Rho guanine nucleotide exchange factor 2)
- rno (rhinoceros)
- RyR (Ryanodine receptor)
- S6k (Ribosomal protein S6 kinase)
- Scm (Sex comb on midleg)
- sdk (sidekick)
- shn (schnurri)
- sky (skywalker)
- sli (slit)
- slo (slowpoke)
- Spt5 (Spt5)
- sqz (squeeze)
- Srrm1 (Serine-arginine repetitive matrix 1)
- ssx (sister-of-Sex-lethal)
- su(Hw) (suppressor of Hairy wing)
- syd (sunday driver)
- Tao (Tao)
- tay (tay bridge)
- trbl (tribbles)
- unc80 (uncoordinated 80)
- Vav (Vav guanine nucleotide exchange factor)
- Vps13 (Vacuolar protein sorting 13)
- wge (winged eye)
- wts (warts)
